# NK T cell differentiation

Organism: Homo sapiens
Source: Gene Ontology annotations
Aspect: biological process
Evidence codes: IBA biological aspect of ancestor; IEA electronic annotation; ISS sequence or structural similarity

The process in which a precursor cell type acquires the specialized features of a NK T cell.

Genes annotated directly (3):
- ATF2 (activating transcription factor 2): involved in, IEA
- ITK (IL2 inducible T cell kinase): involved in, IBA
- ZBTB7B (zinc finger and BTB domain containing 7B): involved in, ISS; IEA

Further genes annotated to more specific terms (1):
- TOX (thymocyte selection associated high mobility group box)

Identifier: GO:0001865
Synonyms: natural killer T cell differentiation; natural T cell differentiation; NK T lymphocyte differentiation; NK T-cell differentiation; NK T-lymphocyte differentiation; NKT cell differentiation
Parent terms: is a alpha-beta T cell differentiation
Child terms with annotated genes: NK T cell lineage commitment (1)
